Disease: primary coenzyme Q10 deficiency 4
Species: Saccharomyces cerevisiae S288C
Database: Alliance of Genome Resources disease annotations
Description: A primary coenzyme Q10 deficiency that has material basis in an autosomal recessive mutation of the ADCK3 gene on chromosome 1q42.13.
Identifier: DOID:0070241
Synonyms: autosomal recessive ataxia due to ubiquinone deficiency; autosomal recessive cerebellar ataxia type 2; autosomal recessive spinocerebellar ataxia 9; COQ10D4; COQ8A-related condition; COQ8A-RELATED DISORDERS
Parent terms: is a coenzyme Q10 deficiency disease; is a autosomal recessive cerebellar ataxia
Evidence codes: IEA electronic annotation; ISS sequence or structural similarity

Associated genes (1):
- COQ8 (protein kinase COQ8): implicated via orthology, IEA based on COQ8A (Hsa), Coq8 (Dme), Coq8a (Mmu) | implicated, ISS based on COQ8A (Hsa) PMID:26866375
